# Marek disease

Organism: Homo sapiens
Source: Enrichr library Rare Diseases GeneRIF ARCHS4 Predictions
Set type: genes associated with a disease
Resource: https://www.ncbi.nlm.nih.gov/gene/about-generif

Genes (200):
CLPTM1, FOSL2, SUSD6, IGF2R, TRIM25, RAPGEF1, KHNYN, TECPR2, RAB5B, RXRA, SLC12A4, MYH9, CHST15, PPARD, PPP3R1, CHPF2, PPP1R9B, DNASE1L1, CASP5, CXCL16, GRINA, MGAT4B, IFNGR2, VASP, TMEM63B,
TMBIM1, SDF4, RAB5C, NBL1, KIF13A, SLC39A7, WDR81, ESRRA, LRP10, SNX33, TNS3, CNOT12, MVP, MOGS, ATXN7L3, NDST1, TOLLIP, PPP1R18, EHBP1L1, WDTC1, PICALM, LRP1, TLR4, MOB3C, FURIN,
TICAM1, MMP14, LASP1, TMEM127, RAB35, APH1A, DNM2, PIP5K1C, PRKACA, PGAP6, TIMP2, TFE3, ZNF710, PTPRJ, OGFRL1, TLN1, LAMB2, CTSA, ARHGEF10L, STAT3, SEC61A1, PLXNB2, UPF1, RAB11FIP5, OPTN,
TPP1, CTSD, ATRN, MAN2B1, PLEKHO2, EPAS1, TGOLN2, SH3BP5L, PFKFB3, TRIM8, AGPAT3, CDC50A, ILRUN, NIBAN2, CD93, IL13RA1, PPP1R12C, ISY1-RAB43, APLP2, SLC38A10, SQOR, TNIP1, GNAI2, NFE2L1, CDC42BPB,
BCL2L2, PXDC1, ANO6, NAGLU, MGAT1, NACC2, CFB, LAMP1, GAK, DNAJB2, TPCN1, CEBPB, OGFR, ZSWIM8, ABR, SERINC2, FLII, RNF19B, ACSL1, SECTM1, MAPKAPK2, TLR2, ANPEP, CD151, SLC36A1,
EHD4, STK40, TOM1, TAOK2, PLXND1, ZYX, TGFBR2, CAPNS1, CTDSP1, GRN, PACSIN2, TEP1, H6PD, PLEKHM2, SBNO2, CAMTA2, PSAP, SLC15A3, MINK1, TMEM176A, ARHGEF2, ECE1, ACTN1, CD68, EHD1,
CD81, MYO1D, ANXA11, STAT6, OGDH, PRKCD, FCGRT, SPSB1, RRBP1, CLTB, ARHGAP31, GNA11, ENG, MYO9B, GAA, PNPLA6, CAST, WDR1, ZDHHC5, KIF1C, CHMP4B, SQSTM1, TBC1D2B, MYO1C, MICAL2,
WBP2, SNX9, ARHGEF11, DYSF, INF2, SELENOP, TJP2, CAPN1, BCL3, SLC16A3, SIRPA, ITM2B, SRC, NUCB1, DNAJC5, SLC9A1, TYMP, LIMK2, GNS, CANT1, ARAP1, FBRS, CRAT, CTSZ, TNFRSF1A
